microRNA set: UCUCGAG
Species: Homo sapiens
Database: miEAA, miRBase Seed family mature

microRNAs (1):
hsa-miR-516a-5p
